# Ethanol Degradation

Organism: Homo sapiens
Source: PathWhiz, Enrichment Map gene sets

Genes (7):
ACSS1, ACSS2, ADH1B, ALDH1B1, ALDH2, CAT, CYP2E1

Identifier: PW000021
